GO term: axon regeneration
Species: Danio rerio
Database: Gene Ontology annotations
Description: The regrowth of axons following their loss or damage.
Identifier: GO:0031103
Parent terms: is a neuron projection regeneration; is a response to axon injury; is a axon development
Child terms with annotated genes: axon regeneration at neuromuscular junction (1)
Aspect: biological process
Evidence codes: IBA biological aspect of ancestor; IDA direct assay; IMP mutant phenotype

Genes annotated directly (15):
- l1camb (L1 cell adhesion molecule, paralog b): acts upstream of or within, IMP PMID:15356195
- b3gat1a (beta-1,3-glucuronyltransferase 1 (glucuronosyltransferase P) a): acts upstream of or within, IMP PMID:27086029
- ascl1a (achaete-scute family bHLH transcription factor 1a): acts upstream of or within, IMP PMID:25751153
- lrp4 (low density lipoprotein receptor-related protein 4): acts upstream of or within, IMP PMID:29921864
- scn8ab (sodium channel, voltage gated, type VIII, alpha subunit b): acts upstream of or within, IMP PMID:35867745
- neurog1 (neurogenin 1): acts upstream of or within, IMP PMID:19962310
- wfs1b (Wolfram syndrome 1b (wolframin)): acts upstream of or within, IMP PMID:36527091
- cspg5a (chondroitin sulfate proteoglycan 5a): involved in, IBA
- mcamb (melanoma cell adhesion molecule b): acts upstream of or within, IMP PMID:27318029
- sema4d (sema domain, immunoglobulin domain (Ig), transmembrane domain (TM) and short cytoplasmic domain, (semaphorin) 4D): acts upstream of or within, IMP PMID:28347780
- ptena (phosphatase and tensin homolog A): acts upstream of or within, IMP PMID:24929056
- dpysl2b (dihydropyrimidinase like 2b): acts upstream of or within, IMP PMID:19962310
- cnp (2',3'-cyclic nucleotide 3' phosphodiesterase): acts upstream of or within, IDA PMID:10098837
- dcc (DCC netrin 1 receptor): acts upstream of or within, IMP PMID:25355219
- gap43 (growth associated protein 43): acts upstream of or within, IMP PMID:25751153

Further genes annotated to more specific terms (1):
tncb
